Organism: Mus musculus
Source: Alliance of Genome Resources disease annotations
Further genes annotated only to more specific terms: 724
Evidence codes: IEA electronic annotation

Associated genes (5):
- Il1b (interleukin 1 beta): marker via orthology, IEA based on IL1B (Hsa)
- Alb (albumin): marker via orthology, IEA based on ALB (Hsa)
- Gip (gastric inhibitory polypeptide): marker via orthology, IEA based on Gip (Rno)
- Hnf1b (HNF1 homeobox B): implicated via orthology, IEA based on HNF1B (Hsa)
- Msln (mesothelin): implicated via orthology, IEA based on MSLN (Hsa)

Disease: pancreas disease
An endocrine system disease that is located in the pancreas.
Identifier: DOID:26
Synonyms: pancreatic disease; pancreatic diseases
Parent terms: is a endocrine system disease; is a gastrointestinal system disease
Child terms with annotated genes: pancreatic agenesis (3); renal-hepatic-pancreatic dysplasia (2); annular pancreas (2); neurohypophyseal diabetes insipidus (1); exocrine pancreatic insufficiency (15); opisthorchiasis (2); endocrine pancreas disease (240); cystic fibrosis (137); pancreatitis (167); Pancreatic Neoplasms (308); Pancreatic Cyst (1)
